LMNB2
Homo sapiens, Harmonizome dataset NURSA Protein-Protein Interactions

lamin B2. This gene encodes a B type nuclear lamin. The nuclear lamina consists of a two-dimensional matrix of proteins located next to the inner nuclear membrane. The lamin family of proteins make up the matrix and are highly conserved in evolution. During mitosis, the lamina matrix is reversibly disassembled as the lamin proteins are phosphorylated. Lamin proteins are thought to be involved in nuclear stability, chromatin structure and gene expression. Vertebrate lamins consist of two types, A and B. Mutations in this gene are associated with acquired partial lipodystrophy. [provided by RefSeq, May 2012] (NCBI Entrez Gene Database, 84823)

Link: http://www.ncbi.nlm.nih.gov/gene/84823
Set type: interacting protein
Association: protein-protein associations by co-occurrence of proteins in complexes recovered using IP-MS
Measurement: protein complex by immuno-precipitation followed by mass spectrometry

Genes (2):
- FAT1 (FAT atypical cadherin 1)
- PLEKHG4B (pleckstrin homology and RhoGEF domain containing G4B)
